# familial cold autoinflammatory syndrome 4

Organism: Rattus norvegicus
Source: Rat Genome Database disease ontology annotations
Evidence codes: ISO sequence orthology; ISS sequence or structural similarity

A familial cold autoinflammatory syndrome that is characterized by episodic high fevers, urticaria-like rash, and arthralgias starting at 2-3 months of age and often induced by cold-exposure that has material basis in autosomal dominant inheritance of heterozygous mutation in the NLRC4 gene on chromosome 2p22.

Genes annotated directly (1):
- Nlrc4 (NLR family, CARD domain containing 4): ISO from OMIM; ISO from ClinVar PMID:16199547; ISS from MouseDO

Identifier: DOID:0090065
Synonyms: FCAS4
Parent terms: is a autosomal dominant disease; is a familial cold autoinflammatory syndrome
